FYPO:0010092
Schizosaccharomyces pombe, PomBase single-locus phenotype annotations

Identifier: FYPO:0010092

Genes whose perturbation gives this phenotype (4):
- gal7 (galactose-1-phosphate uridylyltransferase Gal7): gal7delta (deletion, cell growth assay) PMID:42030144
- ght5 (plasma membrane high-affinity glucose/fructose:proton symporter Ght5): ght5delta (deletion, cell growth assay) PMID:42030144
- gal1 (galactokinase Gal1): gal1delta (deletion, cell growth assay) PMID:42030144
- sty1 (mitogen-activated protein kinase Sty1): sty1delta (deletion, cell growth assay) PMID:42030144
